# pontocerebellar hypoplasia type 9

Organism: Xenopus tropicalis
Source: Alliance of Genome Resources disease annotations
Evidence codes: IEA electronic annotation

A pontocerebellar hypoplasia that is characterized by progressive microcephaly, spasticity, seizure and brain atrophy, has material basis in autosomal recessive inheritance of mutation in the AMPD2 gene.

Associated genes (1):
- ampd2 (adenosine monophosphate deaminase 2): implicated via orthology, IEA based on AMPD2 (Hsa)

Identifier: DOID:0060278
Synonyms: PCH9
Parent terms: is a pontocerebellar hypoplasia
